# ZNF689 (zinc finger protein 689)

Organism: Homo sapiens
Source: ChEA3 tissue library, all tissues
Content: genes co-expressed with the factor in samples of this tissue

Co-expressed genes (300):
HDC, UNC5D, VN1R110P, CLC, CCDC34, RP11-1396O13.2, FTCDNL1, ZNF93, CHAF1A, OR7E128P, GALK2, CTD-3199J23.6, RP11-274B21.13, INIP, TMEM89, GAPDHP42, UBE2FP3, CENPS, ZNF652, LUC7L3, CPA3, ADNP2, SASS6, DUTP2, TMX4,
ZNF703, RMDN3, C1orf35, ATAD5, MS4A2, FOXC1, ARMC1, DPP8, MIS18A, TRPC2, BRAP, RP11-235E17.5, NUDT18, DTL, ERICH1, TMEM18, CNNM1, RP11-392A14.9, RAD54L, RP11-187C18.4, KPNA2, CDC25A, RHOXF1P1, PPM1D, FKBPL,
ENDOV, ZNF286A, SLC25A33, HOXD13, RP5-1056L3.3, MEPCE, BRD3, CBX2, LARP4B, HSPA14, GINS2, PLCXD3, ILF2, PDCD2L, SERPINE3, AC243756.1, LSM6, NOP2, EXO1, PCNA, PABPN1L, RPL5, DNMT1, EXOSC9, CCNC,
METTL6, SRSF10, CDK7, ZNF714, GMNN, C11orf65, GUSBP3, UNG, TUBBP5, MRPL22, PARGP1, CUL1P1, NAE1, RP11-694I15.7, TCP1, SMO, ACTL8, H2AZ1, TMSB4Y, ZNF121, ZNF503, RP11-674I16.2, ACAT2, DLGAP5, ANKRD20A2P,
NR6A1, CCDC77, RPL35AP23, CDC7, ZNF74, ZNF234, PEX11G, FOXRED1, ZNF274, CCDC27, CCNB1, NLRP4, SPRTN, DZANK1, MSH2, CLDN12, HMGB3, MLX, ZMYND19, BIRC5, RP11-357G3.2, TRMT10C, RBPMS2, ZNF174, MMS22L,
ANO5, ISCA2, LDHB, HTR1F, TUBB8P7, TEDC2, PATZ1, CENPU, TICRR, CCER1, SRP9, NLRP13, NPM2, CDC123, ZP4, TERF1, SF3A3, RAN, ANKK1, ZBED5, GPR173, HAUS5, CXADR, SNRPC, ZNF416,
RP4-682E18.1, SIVA1, TUBB7P, YTHDF2, ADSL, ZIC2, ZIK1, ZNF271P, FIGLA, OOEP, GDF9, SLC29A3, MAD2L1, PHF14, PPP1R10, IDH1, COPS4, PPP2R1B, TAS2R5, EXOSC2, MRM3, ZNF134, RNF34, PSMB5, ERCC6L,
TPRXL, C8orf74, OTX2, RPL7P19, POP7, ZNF721, HACD3, BAG4, RACK1, BOD1, BUB3, IL9RP3, ZAR1L, MAK16, FAM222B, USP44, HDAC2, RTRAF, SUMO1, TWNK, ZNF607, NLRP9, TPGS2, GEMIN4, DNA2,
SNRNP25, NLRP11, CLSPN, DNMT3A, TRIAP1, PAXIP1, ZNF146, HELLS, CRIPTO, CDRT15P14, PROSER3, ACCSL, BCL9, PIP5KL1, UBE2N, KPNA7, CENPS-CORT, PPP1R3D, AC006033.22, DYNC1LI1, ESCO2, POLA1, CCNB2, CCT8, ADCYAP1,
LRR1, PALS2, PCDH8, PSMA4, SPMAP1, MATN1, TMEM97, PSMD7, RNF183, SNRPN, RP11-77K12.5, B3GNT4, SUOX, CH507-216K13.1, OR8G5, MDC1, H1-8, RP13-15M17.1, SKIL, NANOS1, SLF1, CACUL1, DDX10, ZNF732, ZBTB2,
ORC3, ZNF629, SLC7A3, CHEK1, IFFO1, TUBB, RNF138, KHDC3L, PCLAF, HNRNPA1P8, SRSF7, RPP30, GATC, EIF4BP9, HPF1, ZKSCAN2, FBXO5, VIPAS39, TUBG1, CCNF, GEMIN5, PAK1IP1, SKA3, USP29, NCAPD2P1,
ZNF738, CNTN5, RNASEH2A, RHEBL1, TUBB8B, PRDX3, RFC3, METAP2, MORF4L1, SNRPD1, ZNF839, GINS3, LSM12, CFAP58, MRPL3, DMRTB1, RPL15, TUBB8, SYCP2, DDIAS, HASPIN, POLA2, DNAJA2, PTMAP3, ZNF730
